Organism: Homo sapiens
Source: GTRD 20.06 (part 2 of 10)
Method: at least one ChIP-seq meta-cluster of the factor in the promoter, -1000 to +100 bp from the transcription start site

Bound genes, continued:
SMC2, CDC25A, CRYBG3, ZC3H4, AHSA2P, CEACAMP1, ENSG00000188185, GABRD, LINC02730, LINC00485, DOCK11, ENSG00000259320, CPE, FAM171B, CLHC1, DOCK5, PRMT1, AC096759.2, LINC00506, NCBP2L, ABCG5, TIAF1, ENSG00000171570, AP005329.3, CEP68,
MCRIP2, NINL, ENSG00000226954, RCAN2-DT, PLPP2, SHQ1, IAH1, AC006449.1, ENSG00000257327, PIEZO1, CD151, RERG, TM2D1, QRFPR, AKR1B1, C5orf63, TRAJ35, PHF13, ENSG00000271855, LINC02026, AL391863.2, CLPTM1, WWTR1-AS1, SNPH, LOC107985688,
LINC02757, PRRG3, LINC02052, PHF20L1, NPY, GLIPR1L2, ENSG00000213561, CCDC71L, ENSG00000178130, PTPN21, KCNJ2, ZMIZ1, IMMTP1, ATAD2B, TAP1, AL645939.4, ST8SIA4, FAAH2, SYT16, MSI1, SCN3A, POLG2, NFASC, ZNF84, IGHD5-12,
LOC101929269, MRPL42P6, SRP19, TBC1D29P, ENSG00000272853, POP4, NEK3, IFI27, AC112907.1, CCL3L3, SRD5A3-AS1, RRM2B, GJB2, FAXC, PHLPP1, SIGLEC14, SLC25A33, TTC9C, KRTAP10-1, ZC3H12A, AL137078.1, PYROXD1, BHMT2, GTF2B, FRG1-DT,
SDC3, ENSG00000256044, ZNF429, TTC39B, LZTS3, ENSG00000232915, LOC100419572, AARSD1, RNASE4, AHCTF1, HAUS2, LINC00112, NIPAL4, TRIM58, CRLF1, ANKDD1B, ACAN, H4C11, RAVER2, ENSG00000272277, ENSG00000238123, ZNF766, AL158152.2, SNX24, ZNF684,
ENSG00000257332, IFT140, ZNF337-AS1, MTSS1, P2RX4, AC020900.1, ENSG00000248537, CD37, TBC1D9B, AC098649.1, RASA1, USP40, FTX, CDC37L1-DT, TGM6, ENSG00000270177, FAM50A, ENSG00000230337, GALNT10, MAP3K20-AS1, MYO18B, LRP11, RPH3AL-AS1, LOC124905119, UBE2H,
RNU6ATAC4P, PLEKHB2, BST1, GEMIN4, LOC124901449, ZC2HC1C, MIR4470, TNFRSF25, TDRD10, EPHB3, MIR6509, UBBP4, GCSIR, TOMM40L, CCDC140, TEPSIN, SLC7A5P1, SLC33A2, ENSG00000214145, LINC02240, RBM14-RBM4, LINC02282, ENSG00000232508, OSBPL11, LSM5,
SH3PXD2A-AS1, LOC124900530, ENSG00000256209, PLD4, CFAP206, AC012615.4, ENSG00000279576, ENSG00000258881, C19orf48P, FANCD2P2, AC104836.1, GSX1, LHX9, MRPS35, AL008733.1, ELFN2, DEPDC1, AC127024.2, ZNF518B, FAM168A, ENSG00000269514, RPL7AP37, ZNF43, RNA5SP40, ENSG00000229858,
VCPIP1, AREG, AL031432.3, HRG, CLEC4OP, TEP1, EIF3G, SIVA1, MLKL, NTN4, CTNNAL1, SLC6A12, SAMD3, MARK1, SAT2, SMARCE1P1, TRBV8-1, AL512652.1, BCAR1, LARGE1, WNT5A-AS1, RNU6-735P, TSR3, ENSG00000236156, DARS1-AS1,
AP001267.2, AC099786.1, ENSG00000269939, MIR345, AL160291.1, LINC01152, COPS7A, LINC01898, THAP1, NFIB, ENSG00000203706, PARN, CX3CL1, ENSG00000235563, HMGA1, ALCAM, FAM47E-STBD1, HHATL-AS1, ENSG00000255725, MIR5684, ANTXR2, GOSR1, MIGA2, FBXO34-AS1, LINC01511,
KPNB1, CCDC120, CCSER1, AIF1, RAC3, CDK18, PUDP, MYOM2, NECAB1, MPPED2, ENSG00000233711, AC005391.1, TIMELESS, KAT8, CRHR1, ARID3C, AP005273.1, LINC01116, PTTG1, LOC124906140, AC068722.2, COL13A1, RYR2, SIRT3, CPEB1-AS1,
DIAPH1-AS1, RPL34P7, MIR3929, RUSF1, DNASE2B, SNORD5, AC023790.2, ENSG00000215156, AL022067.1, SHISA9, GPKOW, SNORD14B, ENSG00000259370, MORC1, ENSG00000231147, TNRC6C, ARPC3, ENSG00000272162, CYFIP1, LINC01169, MIR6515, AMPH, LYNX1, ENSG00000267737, MTA1-DT,
SLC41A3, FAM86B2-DT, ENSG00000234233, KLHL26, CAPS2, KRT15, TSPAN11, ENSG00000279539, PPIL1, GLRX2, INTS10, MIR1244-3, DIDO1, NBDY, TAF1C, ENSG00000232298, RAB40AL, KLHL32, PTGES3P4, ENSG00000260874, AL161937.1, ABITRAM, EDN2, EPS15, ENSG00000230485,
TTLL5, SLC22A1, NREP, BBOX1-AS1, MSX1, SYNE1, AC116036.2, ADAMTSL5, NNAT, LINC01495, AL451048.1, LINC01923, MILR1, LINC00471, ENSG00000267084, ABCE1, TYW1B, RTEL1, TEX48, ENSG00000264775, AC007686.3, CA11, GULP1, FAM13A, ENSG00000226510,
ENSG00000230681, CARHSP1, SLC12A5, MERTK, PKNOX2, ENSG00000269968, TRAJ27, ARHGEF19, ENSG00000259815, RNU6-565P, RNU5D-1, HLA-C, DAND5, ENSG00000218226, CLSTN1, AC020558.1, TOM1L2, DUS3L, ZBTB41, SHC4, ENSG00000256007, KRTCAP2, FCAMR, MIR449C, FDX2,
HPX, GCLM, ENSG00000242242, LBX2-AS1, RXFP4, ZFP28, FBXL20, CDRT15P3, TAF2, C11orf97, ZC3H7B, SLC23A2, PLA2G4A, IDH1-AS1, IGLV1-47, AL121829.2, ATP5PDP3, H3P32, AC087292.1, TDRD12, GPRC5B, PRSS8, ENSG00000227068, HS1BP3, NEURL1,
EFNA1, SRXN1, TBKBP1, ENSG00000275559, FRG1JP, TMEM92, MAP1S, MAPK13, RPL6, PLA2G12B, FAM47E, LOC101928855, SCARNA16, AC121338.2, AC003101.2, ENSG00000213703, AC098934.4, DLX6, SYAP1, ZNF582, TBL3, ANKRD1, LINC02408, DCUN1D3, PECR,
TRAJ34, IL36R, MORN4, MED14, DPH5, RNVU1-19, SNORD45C, ENSG00000263293, TTC28-AS1, BMERB1, CYS1, ASB9, REXO2, SLC6A16, VEPH1, MSRB3, TEX11, RB1CC1, ENSG00000283411, NDUFB10, MAPT-IT1, SMC1B, TLE5, EFCAB10, ZNF283,
NUBPL, HGD, RFX2, BICC1, TDRD15, AC123595.2, E2F4, LINC02396, AC009509.2, CCDC200, ENSG00000280003, ENSG00000258077, RAB39B, TPRA1, TEX10, SNORD58A, LINC01550, HMGB1P5, PITX3, USP49, SRP14P2, RPL24, MIR429, VENTX, ENSG00000279601,
AL121612.1, MIR142HG, RN7SL705P, SCGN, ENSG00000254010, PRAMENP, CCND3, RBP4, PPP1R9A, ENSG00000272933, GGT1, ENSG00000220924, SLC5A7, ELOBP2, ENSG00000227482, RNU6-1149P, AC093503.1, PAN3, SLC6A2, LZIC, ENSG00000229334, MIR1276, ELK4, RABL6, MIR137HG,
ENSG00000237705, FRMD4B, AP001269.4, KRT19P2, RPL18AP2, LINC02958, LINC02140, ZNF273, ENSG00000279824, MLF1, ROM1, RANBP9, MT-ND1, ENSG00000232912, FYRD1, MIR7111, ENPEP, RPAP2, MIR9-1, POLD4, MIR3973, AJ011931.1, AP4B1, MFHAS1, ENSG00000279472,
AC005920.4, SOHLH2, XPO7, CFAP96, LOC124900193, LINC01537, FBXL12, METTL1, MYO1D, DYNLT2B, PTGS1, ZNF816, PCDH15, DCAF5, EPC1-AS1, TEN1, PRKAB2, AC073655.1, ZNF25, PCMT1, RPL23AP89, OTUD4, SPACA6, LOC105376060, CENPT,
HIP1, OR51B5, LRRN1, CHEK1, ENSG00000235121, LOC101929470, BBS7, GTSE1-DT, OR1X5P, HPS1, OGG1, DNAH9, BNC1, ENSG00000233578, KCND1, ENSG00000265545, RNU6-160P, NIBAN3, ZNF300P1, CHCHD7, ENSG00000237874, ENSG00000233836, LINC01229, MEMO1P4, TXLNGY,
CFAP298, SLC7A11-AS1, STX2, ENSG00000280015, LINC02226, ENSG00000233044, CD40, TOMM70, ENSG00000237276, HABP4, RDH13, LINC00479, HSD17B3-AS1, C17orf58, ENSG00000276470, ENSG00000184523, GARNL3, NXPH4, AC133961.1, ZNF81, LINC00283, JAKMIP3, METRN, IFFO2, ENSG00000253606,
GRAMD1A, IQCH-AS1, PRPS2, SKIC2, AL139035.1, VASP, ESCO1, SBF1, IMPG1, AC135048.3, ZMPSTE24, PBRM1, HOXD3, SLC6A17, ENSG00000276074, RAB5IF, SYDE2, CDCA4, SORD, AP1S3, SHFL, PMS2CL, AC009511.2, AC015726.1, RHOG,
PRICKLE2-AS3, AL450267.1, ELK1, NUDT22, RNASE11, AF213884.3, SPTBN4, ILF2, AC023034.2, LOC107984918, DLG1, ENSG00000223559, SUMF2, ENSG00000230729, ENSG00000229704, NAB1P1, LINC02256, PDCD6, RNU6-472P, ST3GAL3, ARRDC1, NAP1L3, ENSG00000249319, CDC37, SNORA3B,
NEDD8, TBL1Y, WDR47, ZNF444, ENSG00000277041, LOC124904890, DUOXA1, ENSG00000177337, ZNF771, TFF3, PCNP, IDH2, SLC36A3, ENSG00000248444, EPAS1, ENSG00000230400, LINC02324, ENSG00000226652, MEIS1-AS2, RSPRY1, TNIP1, SLC68A1, ENSG00000237517, LINC00543, DIPK1A,
TMEM177, KCNA6, SYT3, BRD9, RN7SL600P, LINC02236, YKT6, PAPLN, ART1, ENSG00000267396, LRRC37A3, HACD4, RPSA, H2BC27P, NR3C2, ENSG00000266155, TTC3, ENSG00000257718, KARS1, TLX2, IFNL1, TDRP, SMPD3, HDAC11-AS1, CYB5R2,
VIRMA, NR1H3, SKA2, LSM8, RPL22L1, LOC100130612, TMEM216, ENSG00000270562, MRM3, VAPA, ENSG00000272145, ENSG00000249334, TMEM185B, GSKIP, RCC2-AS1, ECHDC3, HAR1B, LINC01098, ENPP7, LIN37, URM1, ENSG00000265136, H3P3, SEMA6A-AS2, VWA8,
CFAP36, ENSG00000267334, ENSG00000254111, ATXN1, GAPDHP50, CHRNE, AC005520.5, TPP1, BBOF1, AC008735.2, ENSG00000259461, AC104521.1, LMBR1L, ENSG00000215452, AADACL4, ENSG00000235497, ZNF100, VIPAS39, RBISP5, MIR4477A, PSMC4, RDX, ENSG00000230161, ENSG00000105793, REEP3,
ENSG00000246263, WWP1, NOB1, HYPK, RAB24, VGLL4, AL355994.3, DNAJB14, AC009495.3, SHLD2, TMEM52, ENSG00000261416, CNTN1, MIR6090, CFAP58-DT, UBN2, AP003500.1, CENPU, GPT2, DMAP1, GJD2-DT, GLIPR1, SH3GL3, AC064836.2, CDK19,
ENSG00000280121, ENSG00000279010, FIBP, ENSG00000283196, ATF5, NPTXR, PTPRU, TRBV21-1, LOC105370460, Z82244.2, IBA57, ADAM8, AP5M1, NYAP1, GHRH, CHD3, AXIN2, SIX1, MCTS1, USP15, ENSG00000264404, NCAPG, TUBE1, BARHL2, FABP1,
ENSG00000260443, MAPRE3, LINC01134, THOC6, RNVU1-3, ENPP4, DDX24, PAXIP1, TYRP1, ABL1, NDUFA13, ITGB1, IL2RA, ENSG00000215440, CREB1, LRRC27, AP2B1, ENSG00000228548, SLC5A3, PPP4R3B-DT, LAMB1, RNA5SP429, MIR298, ENSG00000253173, SORBS2-AS1,
NUP107, FAM89A, LOC400026, KLC1, GIMAP2, RARG, TMEM265, LINGO1-AS1, EVC2, AC008878.3, ENSG00000277782, GNLY, AZGP1, ZBTB11, AC124319.1, TAS2R62P, ERVH48-1, XAGE2, SPRYD7, INSYN2B, PIK3C2G, MRPS15, DGAT2-DT, RNU6-563P, FKBPL,
FUOM, DSCC1, ENSG00000242759, AC147067.1, SLIT2, AL139824.1, KALRN, RNU6-110P, ENSG00000234193, SLC22A7, ZNF703, ENSG00000250651, AC008443.3, GTF2IP12, PCMTD1, AJ009632.1, ENSG00000234946, CLEC11A, LOC124905349, PRR16, GMNN, PGM5P2, PCNX2, SLC17A7, HSPA13,
ENSG00000239332, ENSG00000277828, GGCX, TBC1D8-AS1, MIR6089, ENSG00000235366, ENSG00000254064, BCRP2, ENSG00000233871, RBL2, AC000035.1, AC026202.2, ENSG00000251635, YIPF3, SHE, ENSG00000224465, PCDHB16, PHOSPHO1, ENSG00000279369, R3HDM4, LOC112268173, HASPIN, PWWP3A, TMEM187, RAPGEF5,
USP5, ZNF17, LOC105372068, ENSG00000230273, STXBP3, LNCMB2, ENSG00000278942, C1QL2, AC011466.1, ENSG00000216378, PLD2, SYT4, RNPC3, AC129507.3, KANK4, ENSG00000225422, ENSG00000240992, AC010336.3, IGHV3-73, STXBP2, RNH1, ENSG00000257139, ENSG00000266202, SCN4A, ENSG00000270405,
LINC02069, MTMR2, IGSF3, RDXP1, CSNK1E, ENSG00000280155, PHEX-AS1, AC000120.1, RPL19P21, ENSG00000256500, BRINP3, PYURF, LOC105371899, LINC02093, NUDT7, ZNF354C, RPH3AL, ENSG00000228404, SYCN, AC009779.5, PSD, ZNRF2, ENY2, MICAL3, CFAP92,
AL109954.2, ENSG00000271220, DIRAS3, ENSG00000251583, IGSF21, GDI1, ENSG00000234174, ENTPD3-AS1, ENSG00000283040, ATP6V1B1, C2orf68, ENSG00000280152, FBXO10, TMEM26-AS1, TRGV8, ENSG00000280916, ENSG00000215067, KBTBD7, SPACA3, STAG3, ZNF761, AHCYL2, RAD21, IPO4, ACOT9,
SP7, ENSG00000255318, ENSG00000263063, ENSG00000274649, AL035427.1, AL137026.1, SRGAP1, MIR2052HG, MT-ND6, TCF15, ABCG2, ENSG00000282527, GPR61, RN7SL214P, MIR3142, ZFP91, ARID5B, ENSG00000236044, ABCG4, ECH1, AK4, ZNF689, AC096920.1, LYRM9, AC040934.1,
PAWR, VPS26C, ZNF576, CEP290, ENSG00000234773, MT-TS2, ENSG00000280275, CHMP1B2P, RNU6-752P, TSC2, SLAMF9, ENSG00000232230, ENSG00000263237, PXN, TMA16, VPS41, SLX9, TOX4, NEUROD1, C11orf65, AC005394.1, KLF16, AL596094.1, ENSG00000232663, AL512288.1,
LIPT2-AS1, DPY19L3-DT, ENSG00000272053, ENSG00000261220, PAH, PHF3, RN7SKP14, C11orf71, ACBD5, ENSG00000246889, DCTN4, SRR, ZDHHC5, ENSG00000239944, MIR4262, LINC01736, H4C2, KLHDC7A, ENSG00000267740, MISP3, MYL12A, MAGOH, MIR4425, CT69, MIR8083,
SFTPC, SORD2P, AL139130.1, GS1-24F4.2, PUM2, CEPT1, AL355482.1, SAMD10, ENSG00000256030, ENSG00000263252, SLC22A2, MGC16275, KLHL29, AC008264.2, SPART-AS1, TBK1, CNP, ACP1, ENSG00000230101, NDUFA11, CEP170, BANCR, LMF1, ZNF774, AC015802.4,
HNRNPH2, TSHZ2, GJB1, DENR, TRAC, SULF1, KIF5C, ACTL10, RORA, TMEM61, FBXW11, ENSG00000259676, KIAA1191P2, CDC42, CCDC191, B3GALT5, HMGN1P10, SLCO4A1-AS1, CYP27C1, APP, AC015712.1, ENSG00000278482, ENSG00000225940, BCAP29, SULT2A1,
MGAT4A, RPSAP31, APP-DT, AXIN1, ERBB3, CLN5, SS18, AC005304.1, AC005999.1, LINC02159, AC125494.1, LOC105371597, DDI2, ODF2, FAM222B, CREB3L1, JAKMIP1-DT, ACRBP, ENSG00000250387, AC233728.1, LRRC37A7P, ETV4, CCNYL1, CLINT1, ZIM2,
GRAMD2A, HEBP2, MED4, ENSG00000256681, RIPOR1, MIR584, LTF, ENSG00000264138, MRPS30, RORC, CCNG2, UCHL5, VDAC3, TALDO1, OVOS2P, ENSG00000253563, GSS, CCDC142, MIMS2, INO80B, ADAM20P1, CHRNB1, TUBA4A, NBAS, HSDL1,
AC008641.1, DPP7, ACSS3, ENSG00000274915, ESYT3, LINC01126, ENSG00000273860, STAM-DT, ENSG00000259637, NUDT13, BTK, LOC101928924, ENSG00000272662, MRPS12, ENSG00000263682, IFT74-AS1, ARHGEF3, C1QL4, ENSG00000213082, SYTL2, ATG4D, TPPP, PTPN2, NKAPD1, AC127496.6,
DPP9-AS1, DDX41, PTDSS2, UNC5B-AS1, DOP1A, SMNDC1, ENSG00000213735, SOCS3, RTBDN, WNT1, ATP6V0E2, PNLDC1, WFDC13, MTG2, MXRA7, ZKSCAN2-DT, PGAP6, TROAP, ENSG00000269749, KRTAP20-2, MID2, PTBP3, SLC9A4, INSYN1, ENSG00000254829,
IGLV4-69, ENSG00000267150, TTR, PRR36, ATP5PD, TICRR, WHR1, ENSG00000280187, ENSG00000267001, JRKL, PPP1R14C, TSSK5P, YBX1P7, CCDC86P2, ENSG00000274414, CD47, HLA-DRB6, CLPX, ENSG00000230124, CITED2, CAPN5, ENSG00000259687, ENSG00000267147, PASD1, ENSG00000247735,
FAM86KP, RNA5SP470, PHKA2, AL356310.1, HDGF, AMZ2, ENSG00000229738, AC105398.1, ENSG00000217159, RN7SKP218, MIR152, ENSG00000224505, ENSG00000232605, ARHGEF10, ENSG00000266086, SNAPIN, ALG1L10P, FKBP8, RNU6-411P, SNORA9, CFAP58, B3GALT5-AS1, SCNN1B, CNPY3, ZNF146,
RN7SL130P, OR51A9P, ADGRE2, ZEB1-AS1, ZSWIM7, SLC25A43, RHOBTB1, LOC105371022, EMP1, NAT16, TMED3, VESTAR, MARCHF8, FBXO47, BBS9, USP7, ERGIC3, CALCR, ENSG00000226074, ORC3, DDX19A, ASIC1, ENSG00000270269, RERE, TUSC3,
MT-CO1, GSDMD, UGT1A6, ENSG00000274322, AP000347.2, MIR1286, LOC101927825, MIR126, SLC5A1, ENSG00000264943, IGFBP3, ENSG00000258568, ENSG00000262560, RNU4-15P, FFAR1, DDOST, USP11, MIR4312, GPNMB, GPC3, DCP1B, CHM, LINC01909, ENSG00000213981, TM9SF2,
ZNF594, ENSG00000229715, TRMT61B, AL158832.1, ENSG00000282870, P3H2, LCP1, ATF3, WNT5B, ARMC12, KANK2, AL031593.1, ENSG00000271474, TFAP2B, ZIC2, ARHGAP32, ALDH2, TULP2, KIF23-AS1, AC091885.2, STK17A, PXDNL, ZNF385D-AS2, NCAPD2, PCNPP2,
PRORP, CASKIN2, RNU6-628P, ENSG00000260249, HTR1E, MIR548XHG, LINC01354, AC034114.2, CEACAM18, AC011472.3, MBIP, BOLL, B4GALT7, USP43, MIR7974, ZNF132, MDH2, ENSG00000279329, ITPRIP, ENSG00000229259, SNORA50C, AL606468.1, RNU6-1196P, ENSG00000228293, MIR4490,
HACD1, AC005392.3, ZNF850-DT, SHC2, GTF2IP4, CA10, SERF2, RAB3GAP1, LRGUK, NGLY1, DPF3, AC026471.4, PSMC3IP, SLC18B1, ENSG00000235848, TP63, ENSG00000262691, GPR68, SLC25A35, LOC102724178, RNU7-105P, WBP4, C6orf136, TSPAN1, ENSG00000268858,
AL357558.1, HNRNPKP3, ENSG00000276873, DDX11L5, TTPA, AL139230.1, CEACAM16, ASAP1, SEC23IP, MKLN1-AS, ZXDC, DCUN1D4, IGHV3-23, NOAZFP, ENSG00000204121, ZNF48, NHLH2, FAHD1, SLC25A42, CMPK2, SLC30A2, CAP2P1, ENSG00000255965, SNU13, RPL23AP8,
CDPF1, DBP, RNA5SP241, NEMP1, TMEM51-AS1, MPLKIP, SIRPA, WDR24, B3GALT1-AS1, LEPROT, KCNK6, LMAN2L, RNY3, RPL12, ENSG00000283233, AC011466.3, NUP50-DT, HMGCLL1, HOXA9, CXXC5-AS1, RAB35, LINC01205, REEP6, ABHD17A, ENSG00000268744,
ENSG00000274934, TESK1, ZPLD1, USP53, NARS1, ANKRD55, ZCCHC4, PHF23, GLA, MIR3944, SERPINA10, BBS1, MRPS18C, ENSG00000250666, LINC00710, ENSG00000215002, GSTP1, BMP4, MACO1, ENSG00000240708, TOP1, SLC25A6, LINC02747, TXNL4A, LOC100421259,
ENSG00000249226, ENSG00000225807, HTR1A, ST6GALNAC6-1, PIK3C3, BEX2, ST6GALNAC1, KNCN, AL583810.1, RNA5SP440, KLF2-DT, ENSG00000262587, EXD3, NAGLU, Z99289.3, CRISP2, SIK3, BX072579.2, ATXN7L3B, DUSP23, NCKAP1, ANO6, ITGBL1, RNPS1, LINC00624,
AC087280.2, AC004832.5, KCNAB2, H2BC18, DIO2, ENSG00000255669, ENSG00000237054, LINC02525, MIR181B2, LOC124905166, MTREX, FOXL2NB, ENSG00000267827, LGR4, RNU7-88P, HYAL1, CDKN3, MYO18A, ARV1, WIPF1, ENSG00000231471, SRSF9, AC245014.3, BRPF1, ZFHX3,
LOC105372703, AC005625.1, TRAJ53, ENSG00000254131, SSR3, AL391097.2, RAB3B, LOC124902013, IL1RAP, ENSG00000200084, RN7SL657P, FLT3, AC021549.1, IGFBP7, CCDC184, TBC1D4, CAPN9-AS1, DVL3, ENSG00000263126, LURAP1, KIF13A, TMEM18, ENSG00000234262, KIF20B, AP001610.3,
PSMB9, CCDC47, ADH5, CTSL, LOC105371430, AC100861.2, RALB, ISG20L2, ABTB3, ZFP57, AC233702.9, AGRP, TGDS, MOK, NR4A1, TCTN3, ENSG00000260170, SPATA6L, ENSG00000279586, HNRNPM, RPS2P11, ENSG00000261348, HMGB3P4, EEF1AKMT2, ENSG00000248503,
ENSG00000258569, AC091962.1, ENSG00000217372, PDX1, TCF3, RNU7-96P, AC124944.1, AC026471.5, AL022313.2, CCL27, AC112236.2, SPOCK1, RIPK2, RXRA, GPR155, GSK3A, ZNF35, NOP58, STEEP1, STX8, GEMIN5, LOC124902826, ENSG00000253120, MCM3AP, HSF2BP,
SPRING1, GUCY1A2, PITX2, DHDDS, EXOSC9, GARIN2, PTCH2, PGPEP1, LOC403312, BRD4, TAF7, LOXL4, FILIP1, MYOCD, AL158151.2, ENSG00000280149, FHL2, ENSG00000249006, ZCCHC18, EML4-AS1, HEATR5A-DT, NOMO2, GRAP2, RPL28, SRGAP2C,
ENSG00000269172, FBXL13, ENSG00000229766, SIMC1, TRAPPC3L, DMRTA1, ENSG00000283208, GLI1, ENOSF1, AC007513.1, MROH8, AC242426.2, GGA2, CCZ1, GABARAP, GNB3, ADI1, MIR4458HG, MTIF2, RPS18P13, PDPN, ZNF446, IPCEF1, ENSG00000283619, ENSG00000232455,
C2orf92, SLC44A3-AS1, MIR3143, ATF6B, AC090692.1, ENSG00000224066, POLB, CU104787.1, FGF14, ENSG00000224888, UBR3, AP001453.1, ADAM19, AC008676.1, NEDD9, APOA2, ENSG00000230570, LINC02766, ENSG00000255819, EXOC3L4, RNU6-800P, ENSG00000233848, GNAQ, TMEM59L, LOC105379342,
DNTTIP2, AJUBA, EIF3M, RHOXF1-AS1, RN7SL187P, FBXO39, LINC01353, SZT2-AS1, SLC6A8, GMNC, MISP, KLHL6, ADGRF5P1, ZNF652-AS1, PM20D1, FAM86EP, TXNDC9, RPL36AP48, DMAC2, ENSG00000280269, IKBIP, ZDHHC15, ORMDL3, NHS, TFPI,
ENSG00000177770, DELEC1, AC131212.1, POLR2LP1, UNK, ENSG00000246982, DYNLRB1, MIR323B, ENSG00000279257, MIR6753, ARID2, ETV1, RN7SL4P, ZNF668, OSMR, NKD2, LENG9, RNF41, OPN1LW, ENSG00000234927, DAOA, BRIX1, CAND2, GET4, LOC101928881,
ZNF487, TNNI2, SPRED2, PREX2, ENSG00000272921, FFAR4, LINC02733, TP53TG1, ADAMTS1, TXLNB, OAZ3, BLNK, AC025271.4, AC022154.1, TP53BP2, COPS7B, MME, AREL1, ZNF726, STC1, DDX54, BCAP31, SNX12, ENSG00000254607, MIR4634,
FAM220A, ADAMTS10, AL023806.1, ENSG00000278963, ENSG00000279407, ZNF385C, CYP4F12, RNFT1-DT, LRRC37A6P, TWF1, ENSG00000181135, LOC124902888, TLL1, UBR1, RBM26-AS1, TRMT112P5, ZNF830, AP003068.1, IGLV7-46, CYP2C18, RBM34, ENSG00000230690, PSMD2, ADH1B, SNTG2,
ENSG00000213747, COLGALT1, RPL32P7, MPC1, RNU6-1309P, AL139286.2, SEL1L2, AC080075.1, ZYG11A, AL024474.2, SP100, PLEKHH3, CDC42EP5, ZNF783, TMEM215, TRAV41, RNA5SP218, CD79A, LEAP2, ENSG00000241318, TMEM38B, CACNA1F, KBTBD11-AS1, FGF19, ENSG00000232879,
RLIMP3, AC068580.1, LINC02593, PTPRQ, GRK2, ZNF804B, SH3BGRL, ENSG00000215546, ENSG00000254732, ENSG00000223749, RNF207, MATN3, SKA3, RGS1, TMED8, CDC45, RAP1GAP2, MVD, SLC43A2, PHYHIPL, GSTZ1, SLC26A2, ENSG00000227038, TOX-DT, RABGAP1L-DT,
ENSG00000278905, LEO1, TMEM229A, CAMKV, STAMBPL1, RSPO1, N4BP2, AL392046.1, DNAJC19P2, LY86, RN7SL513P, AC008280.3, DYDC2, TMTC1, VTI1B, QRSL1, MZT2B, TXNL1, ATP8B4, TMPRSS6, AP001267.4, CDH8-AS1, HEXD, HSD11B1-AS1, RPL13P14,
ENSG00000227028, ENSG00000214077, APOL6, PEG3, VPS11, RNU6-925P, SNORA73A, S100A6, SLC48A1, ENSG00000254779, SMTNL2, LINC01128, MBTPS1, RN7SL429P, MAPK3, ZNF660, CPSF4, ENSG00000270874, CHD5, OLFM3, ENSG00000232610, ENSG00000227543, ENSG00000273137, SAMM50, ROPN1L,
AP000697.1, GNL3, SNORA80B, ENSG00000214132, SMU1, DLK2, FLNB, FEV, LIPA, AL133304.3, ENTPD4, CORO1B, PID1, RAB5A, ENSG00000232727, NPNT, AC084876.1, PRPF31, CCDC7, HSH2D, SLC2A2, AC051619.8, PHLDB1, SLC39A9, PIM2,
ENSG00000279174, ENSG00000257191, LINC01968, FAM86GP, IKZF4, TAF6, TMEM69, DHRS9, ANKRD53, ENSG00000258704, DYRK1B, ALG11, ERCC6L2, TBCEL, NPL, CDH10, IGBP1P5, ENSG00000213701, ENSG00000248660, AC139149.1, EIF6, CCDC125, PLXNA3, AC022201.2, LBX1-AS1,
MAFF, GRM1, TRMT10C, LINC00705, FOXJ3, IQSEC2, AQP4, ATP2A1, UQCRB, ENSG00000278893, FCF1, AC105384.1, ENSG00000262470, FUT5, MVB12A, IFI16, AC099313.1, RPS28, PGLYRP4, PPM1H, RNA5SP278, ENSG00000266473, AC087500.2, AZGP1P1, KLHL36,
LRRC74B, WNT5A, LGALS3BP, SPART, MIR615, GDPD5, ENSG00000230482, TSN, GTF2IRD1P1, SAXO6, ATP4B, ENSG00000258689, COQ7, RNU6-1276P, TIAM2, CUL3, KLLN, NCKIPSD, KCNIP1-AS1, MAGEA11, DPY19L2P1, ISCA2, AC020922.4, MKRN4P, AL049833.2,
CERK, PAM16, HNRNPLL, ENSG00000173366, EFNA4, EDAR, BAIAP2, ENSG00000182814, TOMM6, LDLRAD1, TMEM170B, MIR6864, PRMT2, TMEM219, LINC01348, IL6ST-DT, MAP4K3, DTYMK, RIC3, SRP14, NABP2, TENT5D, POFUT4, POLR2M, CLASP2,
RNU6-1291P, ENSG00000265428, REV1, FIGNL2-DT, NAP1L5P1, AC145207.7, ENSG00000234016, ENSG00000229671, EIF4A3, MIR433, IPO13, RNU6-406P, SGO2, ENSG00000229237, RPS6P16, PPP1R26-AS1, ELP2, ALOX12B, IQCE, CAPN15, TC2N, NEK4P2, CASP8AP2, MICAL2, FAM86C1P,
TSPOAP1, PLAAT4, HEPACAM, WNT9B, TESMIN, VAMP7, ZNF8-DT, IL17RC, POU2F1, TGFBR2, PNPO, LINC01562, EPIST, SEM1, ENSG00000278999, AC211476.2, GUCY1A1, MAP1LC3B2, TRAJ40, ZNF790-AS1, PTF1A, RNA5SP237, DRC9, MRS2, DBH-AS1,
PBXIP1, HERC3, AL132796.2, WDFY1, HLF, FMO3, ELOA, GPRIN3, MBD3, ENSG00000234961, MAP3K14, RANGAP1, SMARCC1, CNIH4, LINC00880, MIR549A, COXFA4L3, DISP1, ENSG00000277496, AC093904.4, PTGER3, C11orf91, ENSG00000157306, ENSG00000231566, DHX9,
ENSG00000218027, ENSG00000159239, SYNDIG1L, AC109347.2, KLRC4, RN7SL87P, LYRM7, NEXN-AS1, ENSG00000242507, LINC02404, NAPSB, MGST2, MCM9, ENSG00000259354, ZNF143-AS1, EXPH5, ENSG00000283467, AC020978.5, FGGY, FBN2, QSOX1, NTRK2, MIR4492, ENSG00000250753, C4BPA,
PRDX5, SPIN3, H2BC17, ARRDC2, LCA5, AFTPH, ENSG00000260430, FNDC3A, PROCA1, ENSG00000225938, ENSG00000273269, MSANTD2P1, ITGA1, C1orf87, AC008269.2, CCDC137P1, ENSG00000245526, LINGO1, LOC375196, UBASH3A, ACTG2, FTCD, ZAP70, S100A1, CNBD2,
UGT2A3, VCL, ENSG00000243686, PCOTH, METTL25, MS4A7, MPHOSPH6, ADCY6, CSMD2, ZNG1B, AC016738.1, AL354836.1, RNU6-1201P, FAM149DP, LOC101928295, POLQ, PLCD4, AL132642.1, AC027031.2, CNOT11, GOLGA7B-DT, FAM227B, COX8A, DDIT4L, ESAM-AS1,
BSN-DT, DHX58, COPB2, IL17RB, ENSG00000229582, FZD6, APOBEC3H, PTPRF, MTFMT, RNF168, LOC101927847, HCAR1, QNG1, GFM1, TTC13, AC026470.2, AC113615.1, RTTN, HYAL3, CDYL2, POU1F1, LMOD3, ALDOC, MRPL32, ENSG00000259564,
ALX4, CYSRT1, ACADS, TTLL3, LOC105377155, CCDC22, ENSG00000241353, NMRAL1, ENSG00000280351, AL078581.4, TUBB2A, EID1, RPL31P19, LINC02614, GUSBP11, OPRM1, MYRF-AS1, POU4F3, NSUN4, AC142472.1, TNNC1, AKR7A2, FDPS, CD300LG, ENSG00000266950,
ENSG00000231684, BDKRB1, DENND3-AS1, CHST12, AC087190.2, MAP4K4, LYSET, IFNGR1, RPS12P7, AC012368.1, ENSG00000258074, ENSG00000271616, AC027801.3, GATB, JAML, PSMA3-AS1, SH3BP4, DMTN, AC245140.1, KDM8, ENSG00000238132, RTN3, ZNF260, KIF21B, LOC105370024,
MAPK1IP1L, ENSG00000249245, BAD, LILRB1, SEL1L, ANKRD34A, CD44-DT, TAOK3, KCNH4, SLC16A13, Z99774.1, CCL5, NFKBIA, MIR4743, AC009097.2, PIN1P1, GNAI1, AC108136.1, COPG2, GPR87, AL357673.2, DELE1, CD163, BROX, GEM,
EFR3A, BRSK1, ENSG00000227203, SPAG7, ENSG00000231933, SLN, NUCB1-AS1, ATM, XKR9, MYEF2, TULP4, TRIM59-IFT80, MINK1, LGALS8, CTSE, MAVS, TRIB1, TMC1, LINC01844, SERTAD4, ENSG00000225098, CST6, ENSG00000233183, C3P1, ATOSB,
BASP1, LMNB2, PPFIBP1, LINC00229, PPP1R3E, GPC1-AS1, KLC3, ENSG00000267280, CYB5R1, AL592431.1, ANKS3, PABPC4L, SH2D3C, MUC4, HPDL, KIN, AL160411.1, MT1E, FKBP14, LAD1, ENSG00000223721, DAZL, COPE, PPP5C, CFAP73,
SC5D, GSPT2, PLAGL2, B4GALT4, ZNF257, PKMYT1, H1-10, MICU3, POLR3A, THOC3, RECQL, WDR38, RBM27, GMPS, AL928654.2, PDGFRB, SPTBN1, RPL35AP17, AL138760.1, ERGIC2, WNT2B, SCG5, TRD-AS1, SLC29A4, GTF3C4,
ADGRG4, NIFKP2, TBC1D1, ZMYND8, ENSG00000236407, ENSG00000259931, LINC02875, LOC112268252, ENSG00000266256, UGDH-AS1, DHRS7B, MOGAT1, ZNF136, DHODH, CDH9, GP1BA, ZNF575, TEKT3, ENSG00000274075, LHFPL4, ENSG00000230695, ZGPAT, KDM3B, PRSS38, AC090559.2,
ENSG00000149557, PJA1, PAGR1, MOB4, SYNRG, KRABD2, AKT1S1, PZP, ECD, GARIN5A, LINC01210, PRKDC, GLYATL1-AS1, DGKG, ENSG00000268061, DNPH1, KAZN, KRT73, SLC35H1, GPALPP1, AP002893.1, AL451074.5, ENSG00000282199, SNAPC2, VSNL1,
DSCR10, PCDHB8, Y_RNA, H2BC26, ENSG00000225864, RBM12B-DT, PCED1B, CCDC24, DENND2B, TRAV8-6, STAM, RASGEF1C, ENSG00000258325, F11-AS1, FAM76B, AC006111.3, ENSG00000226420, TMED4, SLC19A3, OSBP, ENSG00000273341, ENSG00000263312, ENSG00000223965, Metazoa_SRP, MIR6133,
OPA1, PLK2, BUD23, ADCY6-DT, ANXA2R-AS1, SNORA33, TTC36, GALNT5, MIR6795, ENSG00000279939, FEZ2, ASL, TKFC, ENSG00000263154, ZNF577, MRPS17, ENSG00000253720, ENSG00000234061, ENSG00000251682, AAR2, MIR6124, VCF2, CALML4, MUC12-AS1, SYSRN,
CIDEB, ARL5AP3, TBILA, AQP8, SLC16A6, SCPEP1, C16orf95-DT, SLC41A2, TPI1P2, NRP2, ENSG00000283234, ENSG00000223873, SLC25A47, DNAL4, REC114, TMEM123-DT, NPTN-IT1, EIF2AK2, LTB4R2, FZD2, Z93930.2, ENO4, ENSG00000254699, ENSG00000205361, CACNB2,
FANCE, INPP1, SKIC3, ENSG00000262304, SNX19, LOC124904769, ETNPPL, LINC01518, LOC102724768, ENSG00000226976, LOXHD1, ENSG00000262539, N4BP3, IQCN, DMRT3, MIR1538, ATP6V0E2-AS1, AL358472.4, LINC02389, AC130343.2, ATP6V0A4, SP8, FEZF1, SACK1E, DLX5,
SPIN2B, HEY2-AS1, ENSG00000213711, PADI2, SELENOW, MIR203A, NDST4, AC015849.2, DRD3, ENSG00000267733, KCNQ5, HECW2-AS1, TNFAIP3, ELAC1, AUNIP, PCSK7, SNHG26, LOC102546299, ENSG00000213376, ENSG00000233255, ENSG00000236352, AC034154.1, KDM5C, EXT1, APOE,
ENSG00000235280, SLC7A10, CCDC17, AL662844.4, ENSG00000255270, CCDC157, FAM221A, ATXN7L1, RNA5SP452, SLC5A2, AC113146.1, AC005785.1, ENSG00000258485, NDEL1, ENSG00000267325, CTRB2, ALOX5, PSG6, AP001439.1, CDH13, ENSG00000273062, ENSG00000223503, TUBB6, AFDN, ENSG00000224943,
ENSG00000226200, GATA6, KRTAP20-4, LOC105375875, TDRKH, RNU6-728P, PABPN1, MIR4497, NDC80, CHMP1B, LOC124900202, DNAJA3, ENSG00000277577, KRT26, GLIS3, POLE2, RAB11B, TCF7, OVOL2, BMPER, BX322557.1, LINC01429, AC009133.4, ETNK2, RPS12P6,
TRHDE, LINC02391, ENSG00000224121, SLC27A5, ZKSCAN4, ENSG00000272639, SPSB3, PRMT7, CHRNA7, APCS, RGS12, LOC101927896, AC136443.3, ENSG00000278922, PLEK2, AC079414.3, PIGW, SLC17A5, DDX60L, LIN28A, UBL5, OTUB1, CYLD-AS1, C1orf94, COPA,
ENSG00000238279, SIPA1L1-AS1, ANKRD7, PTK2B, MYO5C, LINC01451, EXOC8, CDK5RAP3, DYRK2, GSTCD, ENSG00000271727, SIGLEC5, FKBP5, AL606970.1, PARAIL, ENSG00000226355, KLK4, BCL7C, AC093865.1, WLS, AC084024.3, ENSG00000227002, STX1A, INTS7, EBF3,
P3H1, CD72, GRB10, OAS2, ELMO2, RPL18A, LOC101929305, ABCC2, PIK3CA-DT, FOXS1, USP14, CDH22, TEKTIP1, GDF7, ENSG00000281938, PPP1R10, CALHM5, PSD3, MIDEAS, ENSG00000236136, ENSG00000247311, LOC105374088, AL133481.1, ENSG00000063587, ENSG00000225513,
NUCKS1, AC025465.3, TRIM27, SMPDL3B, RUSF1-DT, LINC01827, ZNF853, KRT18P55, SLC35D3, PODXL2, SLC35F2, SMG8, ADAMTSL3, AC084125.1, AC231533.1, SNORD53B, MGAT4D, PTBP2, PPIEL, ACP3, SLC39A7, LINC02289, TUBB2B, ATP5F1E, SEH1L,
KRT19, TH2LCRR, MICOS10, LINC01124, LAYN, ENSG00000254536, LOC101928053, ATP5MFP1, JOSD2, TMX4, PYGB, HSP90B1, ENSG00000281808, IKZF1, KPTN, C6orf62, PHGDH, CD70, GTF3C1, USP7-AS1, RNA5SP481, ENSG00000258399, DDX17, TBCB, TNK2,
PUM1, ENSG00000283186, AC006116.9, ENSG00000186152, P4HA1, RANGRF, GHRL, IRF9, AC025162.2, ZFP92, LINC02215, ENSG00000214405, ENSG00000224758, GTPBP3, GLP2R, AC004233.2, DYNC2H1, GPR6, CCDC180, HEPH, TAF4, FLNA, CORO2A, RPL18, BEX3,
MIR4306, ENSG00000269352, PCGEM1, ALPK1, GGA1, ANO8, SCYL3, ENSG00000283138, TMEM271, IFI44L, IL15, ZNF841, TWNK, ZNF516, NCAPH, MYL5, NAA38, ENSG00000280537, GNGT1, ZNF318, ENSG00000240197, ZNF233, IGFBP6, AL109610.1, TDP2,
SCN3B, SYS1, WARS1, TMEM163, C1QTNF6, VSIG10, PCDHB7, SPNS3, UBXN6, ABHD4, AL049874.3, RBX1, USP54, KCNA3, HSPBP1, ENSG00000223398, SHANK2, GATD1-DT, HYI-AS1, HAUS7, ARF4, DTD1-AS1, FLCN, ARHGAP24, ENSG00000234771,
H6PD, CUX2, ENSG00000258012, LOC100505774, TRIM67, LINC01479, RCBTB1, HECTD2, PPP1R42, TRABD2B, ENSG00000237426, EOLA1, INTS5, LINC01317, ENSG00000279410, ENSG00000231160, KPNA6, ANGPTL4, ENSG00000241456, PRELID1P1, APOBR, C1orf21-DT, HSPA14, TGM2, AL137027.1,
ENSG00000272980, SGPP2, RIMS1, C1orf198, MIR656, TOMM22, ENSG00000280426, PRSS55, ENSG00000272459, NOL3, LOC101928401, LOC101927413, AP001266.1, GABRR1, ENSG00000267408, RPL23AP41, ENSG00000225727, KIAA0753, SPTBN2, EXOC6B, ENSG00000175779, ENSG00000260537, AC104389.2, NFKBIZ, UPB1

Factor: YY1 (YY1 transcription factor)
